# MYNN (myoneurin)

Organism: Homo sapiens
Source: ChEA3, ReMap ChIP-seq library
Content: genes near the strongest ChIP-seq peaks of the factor, merged over experiments

Putative targets (1447):
AJM1, PHPT1, MAMDC4, MIR4292, RPS15, APC2, MIDN, CIRBP, RN7SL381P, ATP5F1D, PIEZO1, FKBP2, CIRBP-AS1, VEGFB, MIR4761, VPS9D1, EDF1, ZNF276, CBARP, DUS1L, DNAJC4, DBN1, GATA2-AS1, MIR6727, VPS28,
PPP1R14B, GATA2, INTS11, CPTP, PRR7-AS1, FAM174C, TRPT1, NUDT22, TAS1R3, PRR7, ACAP3, SLC39A4, PUSL1, MIR6886, MIR6893, P2RX1, CPSF1, FASN, VPS9D1-AS1, TONSL-AS1, DAZAP1, MIR6849, MIR1234, PLCB3, CD151,
MIR6808, RN7SL473P, CRACR2B, RN7SL600P, RFNG, POLR2L, TSPAN4, GPS1, MIR939, MED16, RNU6-9, FADS2, PNPLA2, TMEM258, FEN1, MIR611, FLNA, GAMT, SLC25A22, PANO1, ADAMTSL4-AS1, ISYNA1, MIR5189, PDLIM7, RPLP2,
PIDD1, NAPRT, SNORA52, GRIN3B, TONSL, STAT5A, TNFRSF6B, SSBP4, RENBP, TMEM259, RNU6-2, CEND1, SEMA4C, MIR612, EMD, MIR6728, MIR6726, CBFA2T3, SPATA2L, CFD, NEAT1, WDR18, MIR33B, CNN2, MROH6,
DNLZ, MIR4257, MIR6777, R3HDM4, GATD1, MICOS13, ANTKMT, ARID3A, HSD11B1L, KISS1R, C19orf25, DVL1, STX10, IER2, RHOF, TIGD5, LINC01089, SETD1B, HAGHL, PTPN7, CCDC78, EFNA2, TEKTIP1, STAT5B, METRN,
EEF1D, CCDC183-AS1, MCL1, NAA10, ARHGAP4, ATP2A3, LCAT, TTLL3, PABPN1L, ADAMTSL4, ELANE, PIM2, C6orf47-AS1, GTPBP2, MAD2L1BP, C6orf47, RPUSD3, RABL6, BAG6, APOM, HMG20B, MFSD12, ZGPAT, DCXR, DNASE1L2,
BUD31, CDT1, RPL36, PDAP1, ARFRP1, PCYT2, MYL6, TLCD1, PSMB10, FAM229A, PRTN3, CSNK2B, TXNRD2, NPB, MIR1908, ABCA7, DMWD, SLC33A2, CARD9, NEK8, MIR130B, MIR301B, MPG, GPANK1, AATBC,
PILRA, MYL6B, COMT, SDF2L1, SIRT7, MIR6787, GPT, RHBDF1, LINC01977, DMPK, AZU1, SLC35A2, PLPPR3, PPIL2, MIR3187, MALAT1, TRAF4, NACC1, JUNB, MIR6840, MIR6832, TACC3, TMEM129, FBXL16, ARL8A,
SNORD4B, TRMT1, ARPC1B, SNORD42A, RAC3, MIR5684, RPS6KB2-AS1, SF3A2, SNORD4A, PLEKHJ1, RRP1, MIR6789, TCIRG1, AMH, ZFTRAF1, SREBF1, EME2, PTPRCAP, KIFC2, ANKRD39, MRPS34, MIR1227, MIR4321, E4F1, ANKRD23,
LY6G5B, ZBTB7B, MRPL12, MIR6753, SOX18, TCEA2, MIR126, DNAJB8, HCFC1-AS1, RPL10, EHBP1L1, MBD3, ALYREF, ZFPM1, NUBP2, RECQL4, MAFG, ANAPC11, FAM89B, MIR191, LRRC14, NME3, NDUFAF3, SNORD42B, MILIP,
MIR425, CCDC116, ACBD4, DALRD3, SLC25A25-AS1, PLCD3, YDJC, CTRL, SERTAD3, ZNRD2, ZNRD2-DT, TNFRSF13C, CARHSP1, ZFP36, ENO1-AS1, MIR378I, RPL23A, TMC4, PYGM, REEP6, PCSK4, CENPX, UQCR11, MIR4530, ENO1,
MIR4722, LRRC45, MC1R, SHISA8, SLC25A10, MIR4691, LENG1, RAB34, RPS6KB2, TMC8, TSSK3, SLC16A3, HCFC1, EGFL7, MIR4492, BCAN, PILRB, H2AC11, H2BC11, TMC6, MIR7113, LENEP, TMEM187, CBX4, FERMT3,
MIR6786, MIR4745, RNF208, MICALL2, ZBTB7A, MXRA8, CERS1, FLNC-AS1, PGP, KCNH2, ATP6V1F, PLEKHG2, VASN, GDF1, C20orf204, RSPH6A, RSPH9, ICAM5, AGPAT2, PRDX2, SRPK3, ZGLP1, H4C9, CTSW, WFIKKN1,
ACTL10, CSTB, FIBP, CORO1B, FDX2, ANKRD13D, MIR6784, C20orf144, PYCR3, AMIGO3, NDUFS8, MIR6846, COPS6, CLCN6, MCRIP2, CCDC85B, FOXH1, EFEMP2, METTL26, WDR90, PPP4C, OPLAH, BRICD5, PPP1CA, SCNN1D,
MIR6782, CYSRT1, MIR3138, MIR25, SMPD5, MTHFR, MIR93, LTBP3, DOK3, LYL1, MIR106B, PPP1R16A, ZNF3, UQCC3, RNU6-1223P, LBHD1, ARHGDIA, EEF1G, DLGAP1-AS2, GPR137, GMPPB, MIR3188, JUND, ICAM4, CARNS1,
MIR4726, SLBP, NDOR1, TMEM203, IMPDH2, ELOB, DNAJB8-AS1, HM13-AS1, ATXN7L3, RNF224, OCEL1, LRRC24, NECAB3, FLNC, SLC25A34, GIPC3, CXXC5-AS1, PROCA1, CTU2, RNF166, NDUFV1, NDUFV1-DT, EXOSC4, SSR4, SNORA31,
TPRN, OAZ1, TUT1, MIR6816, JSRP1, RANBP1, P4HB, TRMT2A, WDR24, MIR6847, MDK, SNORA57, CSKMT, ACTB, C11orf98, IDH3G, SLC34A3, GNB2, LINC01786, MIR6747, GALNS, UBXN1, NFE2, TUBB3, COPZ1,
GPAA1, MIR645, MIR4688, DDX39A, KCNK7, TMEM86B, TRAF2, SNORA77B, AURKAIP1, AHNAK, SNHG29, SNORD49B, SIX5, RNU6-304P, SNORD49A, MIR33A, PYCARD-AS1, CISD3, RNF223, TPT1-AS1, TPT1, SNORD65, CLDN5, MIR324, UBE2J2,
UPK2, LRRC41, UQCRH, ALDOA, RALGDS, ASMTL-AS1, H2BC6, C8orf82, RNASEH2A, LDLR, H2BC5, TRAPPC2L, LINC00106, TBC1D10C, PHLDA2, HEXIM1, BCL9L, SPSB3, HM13, CCAR2, RNU6-384P, CFL1, MKNK2, CHRM4, FLAD1,
MIR7111, BHLHE40-AS1, RNA5SP440, SLC25A6, PTGES2, CXXC5, ECI1, MIR4746, FSCN1, PTGES2-DT, DM1-AS, CIAO3, USE1, ARL16, MTA2, HSPG2, MBOAT7, ZDHHC8, DLGAP1-AS1, SCYL1, DLG4, TSEN34, FOSL1, PYCARD, HLA-DMA,
GINS2, H1-4, APRT, RPL10A, MIR6804, PRMT1, HGS, MED29, PAF1, MRPS18B, HSD3B7, JMJD8, IGFALS, BRD2, BHLHE40, WDR6, SNORD117, LRRC25, H2BC12, RAB40C, IL40, NHLRC4, PIGQ, MIR5088, VEZF1,
SF1, H2AC12, EML3, AP5Z1, PPP1R10, IRF3, QTRT1, ROM1, BCL2L12, MIR6738, INTS5, LONP1, IQCN, SNORA38, MIR6793, PTPRH, C1QTNF12, SNORD84, CATSPERD, PTBP1, RNU6-1238P, DENND4B, GANAB, CABP4, MIR3143,
DDX39B-AS1, SSH3, DDX39B, GPR152, TMEM82, SLC39A13, PLXNB3, PAM16, HAPLN2, ACADVL, AP4M1, ASIC4, MIR3202-1, LY6G5C, MLST8, FHL3, TUBB4B, ARHGAP45, UTP11, ACTL6B, MCM7, MUS81, XRCC3, B3GALT6, SDF4,
CBX8, DVL2, ADCK5, ZFYVE21, LINC00963, EGLN2, TFR2, RASGRP2, TNFRSF4, SERTAD1, GZMM, FES, TMEM208, FBXL9P, ATP6V1G2-DDX39B, NFKBIL1, RHOT2, LRRN4CL, TMUB2, MIR486-1, SLFNL1, UBTF, ASB16-AS1, ADM5, MAPKAPK3,
MAN2A2, SLC35B2, H4C4, MIR4647, CISH, INPP5E, SNORA70, MAD2L2, GDF11, POLR3H, SNAI3, DRAXIN, MIR4736, MRGBP, CCDC183, HSP90AB1, STUB1, CSNK1D, ATP6V1G2, PYCR1, PRR35, CYC1, TMED1, MIR4487, RN7SL477P,
GIGYF1, C19orf38, OGFR, MIR631, TIMM17B, DDX41, RNF40, SETD1A, HSPB1, OGFR-AS1, PHF13, MARCKSL1, CFAP119, BEST4, MGAT4B, PQBP1, TBX6, SQSTM1, PRRC2A, SNORD38A, YJEFN3, MIR199A1, REXO1, SURF1, MIR4258,
SURF2, PHKG2, KLHL21, GP1BB, B3GAT3, CLIC1, PRSS33, MSH5, LINC02166, F2RL3, MSH5-SAPCD1, MCCD1, SNORD46, LZTR1, PTPN6, RHBDL1, PPP1R27, PLK3, MRPS7, NDUFA13, BAIAP3, TSSK6, CIC, ZNHIT2, MIR328,
PPP1R35, SMIM1, MIR142, SNORD55, GGA3, RNU7-1, PEAK3, FBXO6, MLLT6, NOS3, LINC01975, MAZ, RPS8, C8orf58, CPT1C, CAMKK1, CKS1B, SPC24, C12orf57, SNORA56, SHC1, TM7SF2, MRPL49, MBD6, ELMO3,
DDIT3, RN7SL688P, THAP7-AS1, FAU, MIR378H, H3C4, GSDMD, PLP2, H2AX, DDAH2, HNRNPA1, CRTC2, CBX5, THAP7, MAP3K11, ERF, TALDO1, MIR6855, SLFNL1-AS1, PPM1F, SRSF1, PHF23, MIR616, MCRIP1, SLC2A1-DT,
PCNX3, SLC2A1, BSG, PKN1, RN7SL574P, TMEM265, NFKBIE, RNH1, ARRDC1, SLC9A5, GFUS, ATAT1, PTOV1-AS2, RDH13, CTSZ, TNFRSF18, CTSB, RXFP4, FURIN, MIR4646, EPS8L1, SNAPC4, NEIL1, H2AC7, SNORD36C,
CCDC12, RNU6-485P, NDUFS7, PRPSAP1, CIMIP2A, CASKIN1, GBGT1, TSPOAP1, CDC42BPG, SNORD36A, UFSP1, H2BC7, PRRT2, PUS1, SNORD36B, GP6, E2F4, UBXN6, TMEM88, MNT, CDC42EP2, TBXA2R, EIF3G, SNORD24, BLVRB,
DYNLT4, FADS1, FGFRL1, CACTIN-AS1, PPM1N, MIR4479, GRK2, TBC1D17, BAHCC1, ERCC1, MEX3D, ABHD16A, ENTR1, SSNA1, PMPCA, RNU6-850P, RPL7A, ANAPC2, MED22, PNKP, IZUMO4, AKT1S1, MIR6737, SNORA73B, DIPK1B,
ISG15, MIR200CHG, MAF1, NME4, MOB3A, SPACDR, MIR4740, UNC45A, NBEAL2, NUDT8, SPTBN4, RPS21, FBXW9, MIR4734, MIF4GD, SAPCD1, MIR200C, SRRM2-AS1, HBQ1, HES4, CDC34, SNORA28, COL9A3, EXOC3L1, SNORD41,
RTN2, HDDC3, E2F1, CYB5D1, MIR141, KDM6B, MYADML2, HMBS, BTBD19, HRAS, SRRM2, MIR661, TMEM198, VASP, MIR6751, MIR6848, LRRC56, CD63, CHPF, TUBB1, DECR2, RNU6-510P, TCAP, SLC25A34-AS1, LZTS2,
FTL, CDC37, DDIT4-AS1, BTBD2, GABARAP, FUOM, SAPCD1-AS1, COQ4, CD7, TRUB2, TYMSOS, MIR4656, CLCF1, RAVER1, CCDC57, ZNF385A, EIF5, SURF4, FUS, NR2F6, MIR6773, LY6G6F, LINC01970, GMPPA, STKLD1,
SNORA73A, AGRN, UCKL1-AS1, PTP4A3, TMEM151B, TAGLN2, KLF16, SF3A3, UCKL1, ZMYND19, PNMT, P2RY11, MIR6743, F12, TSR3, GNPTG, LAMA5, MIR4749, MIR642A, UBAC1, MIR4750, DDIT4, ARRDC1-AS1, ST6GALNAC4, TRIM72,
TYMS, EHMT1, SRRT, RBP5, PIGO, CHMP2A, HBA1, ST6GALNAC6, SLC25A1, MIR23A, BAX, RIC8A, BET1L, MIR6732, LY6G6C, TEDC2, MIR27A, EHD1, MIR24-2, SLC29A2, C1RL, FOSB, C2CD2L, MIR1229, RNU6-950P,
UBE2M, ENTPD8, GYS1, RUVBL2, H4C5, MZF1-AS1, MIR1909, MIR6088, MIR6802, DGAT1, GREP1, PKN3, HRC, TSPOAP1-AS1, PKMYT1, MIR6822, GPSM1, RN7SL560P, STOML2, PDE4A, PGAP6, CLSTN3, WDR97, SNAI3-AS1, PSMC3,
MVD, STPG3, SCARNA12, ORAI3, CSRNP1, THAP3, SECTM1, ARPC4-TTLL3, ZCWPW1, MIR5188, YPEL3, IFI35, ENOSF1, ZBTB48, TADA3, P2RX2, MPIG6B, MIR1306, TUBB, LINC00659, SNHG3, C1RL-AS1, MEPCE, SHARPIN, FNDC11,
RCC1, MIR3618, MTFR2, SH3BGRL3, UBC, SH3GLB2, CREB3L4, SPATA32, SNORD105B, SRMS, MIR6768, PIP5KL1, MIR4638, CYTH2, TRIM41, PAGR1, UBL4A, RAPGEF3, MDC1, MIR647, FANCE, LY6G6E, SLC12A4, MIR6758, SEPTIN5,
PPIL6, LINC01287, HBG1, LY6G6D, TRPM4, MIR6807, TBL3, RAD9A, SUPT4H1, ADGRE5, ACY1, ABHD14B, ZFP36L2, SLC10A3, MIR5010, FBXL6, RCSD1, MIR1914, NOXO1, GFER, SLC39A1, UNC13D, NAGLU, CLDN9, SNORD96A,
FHOD1, SMPD2, RPS11, RN7SKP150, PSPN, DHPS, RPS9, GSK3A, WBP2, SNORD35A, CDHR5, TLCD3B, SNORD34, SNORD33, MIR664B, RNPEPL1, SNORD95, PLEC, SCT, SNORD32A, MIR943, SYVN1, ESYT1, PTOV1-AS1, DCST2,
SNORA36A, GIPR, DCST1, TMEM141, ARPC4, SNORD35B, ZC3H10, LINC01126, VEGFA, MIR192, PSMD5, VAT1, MTFR1L, RPL13A, RND2, CCNL2, MIR194-2, ID1, MIR1238, SYNGR2, CYBA, LINC01029, MIR7114, MATCAP1, SNORD61,
ZC3H12A, NTN3, LITATS1, MIR150, NT5C, RHOC, SLC66A1, SYNGR3, FBXW5, POLR2E, RNA5SP439, RASSF7, RTL10, GNB1L, TMEM240, MIR4721, LMNTD2, MIR6798, MIR6875, RCCD1, STPG3-AS1, PTOV1, AKR7A2, P2RX6, ESRP2,
PHB2, ANKMY1, ALKBH7, POMT1, ZDHHC12, LINC01311, DRD4, SMIM24, EMG1, ATP8B3, SNORD105, ASB6, BGLT3, TMEM134, RNU7-140P, MAGIX, C8G, FASTK, LINGO3, TNFRSF12A, TRIP6, HOXB9, RBMX, HOXB8, SNORA17A,
PDCD2L, HBA2, ACHE, GNG3, RN7SL697P, FGFR3, DPH7, MIR3189, RBM38, AIF1, KIF22, GDPGP1, MIR671, RNU2-62P, SYTL1, RNF151, ZSWIM8, ABHD14A-ACY1, BAD, NQO2, LINC01011, TRPV2, CIB1, CLDN6, TBC1D24,
MIR4655, PRAP1, MIR6771, ICAM1, SLC25A47, CHCHD1, MIR194-2HG, PYDC1, HEXIM2, PHKG1, DGCR8, KCNN4, CATSPERQ, DPM2, IRF7, SNHG7, NHSL3, SNORA3C, SCRT1, C11orf68, PCBP4, PTK6, MIR452, SNORA78, SLC26A1,
DRAP1, SNHG9, TUFM, NKX6-3, PPAN, FLT3LG, RPS2, PER1, PPAN-P2RY11, COPE, SH2B1, MIR3193, CNP, SLC52A2, ZSWIM8-AS1, NELFB, HELZ2, OGFOD2, RPL41, DHRS3, TMUB1, MIR224, RN7SL835P, FANCG, PYGO2,
C9orf50, FCGRT, RN7SKP64, GATAD2B, MAP3K14-AS1, NANOS3, CCDC106, DDX49, CCDC188, GALE, ARL6IP4, PAQR4, CENPM, TRAF7, VWA7, POLR3K, SNHG19, MAP3K6, DUSP28, RACK1, SNORD60, C1orf167, MIR4326, LYPLA2, PANK4,
SLC20A1, PRICKLE3, TRIM28, ENDOG, SEMA4A, ZNF687, NOXA1, SNORA64, RPS16, SNORD12, SMARCC2, RN7SL363P, EXD3, RNU6-927P, TSC22D4, WDR83OS, DHDH, AVPR2, CCDC27, PSD, HOXB-AS4, RN7SL525P, MST1, SNORD12B, RNF123,
LAGE3, RN7SL444P, MIR3132, MIR4690, CNOT3, SNORA10, LRFN4, SUPT5H, CDK10, MRPL28, LRCOL1, BSCL2, LCN12, MOSPD3, MAN2C1, SMIM29, UBE2I, CDC45, FBLIM1, GPR37L1, RER1, ABCB9, PGGHG, LTC4S, ZNF581,
PDZD7, MORN1, MZF1, SFXN3, HSF1, ATOSB, ZFP36L1, SNRNP25, CCDC17, ZNF580, EMC3, BOP1, CILP2, SCARNA22, MIR210, MIR6885, ABHD14A, UFD1, HDAC6, AGAP3, DPAGT1, ZNF598, NPW, SRSF9, FBXO2,
DYNLL1, RN7SL280P, MIR210HG, SNORD12C, MDC1-AS1, FBXL15, RMDN3, MVP, POFUT4, MIR6835, MIR4732, CHPF2, TRIM47, GPR84, MIR144, VAMP2, SPHK1, LHB, HES5, RN7SKP239, PXN-AS1, ZNFX1, MIR451A, SEMA6B, CFAP45,
INAFM1, RAP1GAP, RPLP0, SIPA1, MIR3176, METTL23, ADAMTSL5, ATF4, JMJD6, SNHG32, BCKDK, PSMC5, MIR4259, SURF6, THOC6, E2F2, SNORD48, TNPO2, IDUA, ZFAS1, GLIS2-AS1, DGKQ, CUEDC2, QPCTL, PROSER2-AS1,
TEAD3, MIR6790, PIM1, SNRPD2, FCN3, KHDC4, CSDC2, MIR6803, RN7SL657P, HCFC1R1, GCHFR, SLC27A4, CCDC9, LIME1, GAPDH, SNORD52, PRC1-AS1, ZNF512B, KLF3-AS1, GTF2F1, FTSJ3, MIR146B, OVOL3, CKB, BBC3,
NDUFB10, NES, PCOLCE-AS1, KAT8, DRC5, GSTP1, TRIM65, KRI1, LTBP4, MIGA2, RPL27, FLOT2, TMEM150A, USP39, GRK6, HSPA1B, STAR, SSU72, SLC67A1-AS, SH2B3, MIR103A2, KREMEN2, STAG3L5P-PVRIG2P-PILRB, GPX4, PRKAG1,
B4GAT1, ANGPTL6, PPP1R3E, GLIS2, VCP, RHOG, NLRP6, RDH5, TRNAU1AP, SDC3, ATG4D, RN7SL472P, RNF187, RPL29, CAMSAP1, HMGA1, FBXO44, TRMT112, PRDX5, AK1, KLF3, YIPF2, ZBTB45, PCOLCE, TIMM29,
ZNF213-AS1, PEX10, COX19, PERM1, RN7SL219P, HSD17B1, MRPL20, TELO2, TUBGCP6, DKC1, ELP5, BEST2, GFOD3P, VILL, RPS19BP1, HMOX2, POLD4, VGF, PIGW, USF2, RN7SL523P, HOMEZ
